motor
Homo sapiens, Harmonizome dataset GeneRIF Biological Term Annotations

Set type: biological term
Association: gene-biological term associations from literature-supported statements describing functions of genes
Measurement: association by literature curation

Genes (367):
AARS1, ABR, ACAN, ACTL6A, ADARB1, ADORA2A, AGRN, AIFM1, AKT1, AKT3, ALAD, ALPK1, ALS2, ANO1, AP1AR, APOE, APP, APTX, AR, ARF6, ARHGEF28, ATL1, ATP1A3, ATP2A1, ATP5F1A,
ATP5F1B, ATP5F1C, ATP7A, ATRX, ATXN2, BANK1, BCL11A, BCL11B, BCL2L1, BDNF, BECN1, BGN, BICD2, BLK, BSCL2, BTBD10, C9orf72, CACNA1A, CACNA1S, CALB2, CALM1, CALU, CAPN1, CCKAR, CD1A,
CD1E, CDC42, CDH2, CDH5, CDK1, CDK5R1, CENPE, CHD4, CHGB, CHMP2B, CHN1, CKB, CLCN2, CLN3, CNR1, CNTN2, CNTNAP2, COL17A1, COL4A1, COL6A1, COMT, COPA, CP, CREB1, CREBBP,
CSF2, CSF3, CSNK2A2, CTSB, CXCR4, CYP1A1, DAOA, DCTN1, DDIT3, DDX20, DDX5, DKK3, DLG1, DNAH1, DNAJB2, DNM1, DNM2, DRD1, DRD2, DRD3, DUX4L1, DYNC1H1, DYNC2H1, DYNLL1, DYNLT1,
EPHA4, EPO, ERLIN2, EWSR1, FCGR2B, FEZ1, FGF13, FGF2, FGFR1, FIG4, FKBP1A, FKBP5, FMOD, FMR1, FOS, FOXP2, FRMD7, FUS, G6PD, GABRA2, GABRB2, GABRB3, GARS1, GAS7, GBA2,
GCG, GCH1, GDNF, GEMIN2, GEMIN7, GFRA1, GFRA2, GH1, GHRL, GPNMB, GRIA2, GRID2, GRIN1, GRM5, GRN, GSK3B, GSTT1, GTF2IRD1, HDAC6, HECW1, HIF1A, HINT1, HLA-DQB1, HMBS, HMGB1,
HMGN1, HMGN2, HMOX1, HNRNPA1, HNRNPA2B1, HSF1, HSPB1, HSPB2, HSPB3, HSPB8, HTR2A, HTRA2, HTT, IDH1, IFNB1, IGF1, IL6, IL6R, IMMT, INS, ITPR2, JUN, KCNA5, KCNB1, KCNH3,
KCNJ11, KCNJ2, KDSR, KIF11, KIF13A, KIF13B, KIF15, KIF17, KIF1B, KIF1C, KIF20B, KIF21A, KIF22, KIF2C, KIF3A, KIF4A, KIF5A, KIF5B, KIF5C, KIF7, KIFAP3, KIFC1, KIFC3, KLHL41, KTN1,
LDLRAP1, LHX5, LIX1, LOC643387, LRRK2, MAPK14, MAPK8IP1, MAPRE1, MAPRE3, MAPT, MATR3, MECP2, MET, MFN2, MLN, MPZ, MUSK, MYBPC3, MYH11, MYH14, MYH6, MYH7, MYH9, MYLK, MYO10,
MYO15A, MYO19, MYO1A, MYO1C, MYO3A, MYO5A, MYO5B, MYO5C, MYO6, MYO7A, MYO9B, NDEL1, NEAT1, NEFH, NEUROG2, NEWENTRY, NF1, NF2, NGF, NICOL1, NME1, NME2, NME4, NOP56, NPFF,
NPHP1, NRG1, NRN1, NUCLEOLIN, NUF2, OLIG2, OPA1, PABPC1, PAFAH1B1, PDGFB, PEX10, PFN1, PIK3C2A, PIK3CA, PINK1, PLA2G4A, PLEKHG5, PLK1, PMP22, PNPLA6, POLG, POMC, PPARG, PPARGC1A, PPIA,
PPP4C, PRC1, PRKN, PRPH, PTEN, PTN, PTPN22, PTX3, PVALB, RAB1A, RAB27A, RAB43, RAB5A, RAB7A, RAC1, RAD51, RASL10A, RBM4, REEP1, RELA, REST, RET, RILP, ROBO1, RPS6,
RUVBL1, S100B, SCN9A, SEMA3C, SGCE, SHH, SIN3A, SLC12A5, SLC12A6, SLC16A2, SLC1A2, SLC26A4, SLC26A5, SLC2A1, SLC5A7, SLC6A3, SLC6A4, SLC6A6, SLC6A8, SLIT1, SLIT2, SMN1, SMN2, SMS, SNCA,
SNCAIP, SOD1, SPAST, SPG11, SPG7, SPTBN2, SRGAP1, STAT3, SYT2, TAGLN3, TARDBP, TBCE, TCIM, TFAM, TFG, TGFB1, TGFBR2, TIA1, TMED10, TNF, TNFRSF1A, TOR1A, TPX2, TREM2, TRIM5,
TRIM72, TRPV4, TTN, TTPA, TTR, UBE3A, UNC119, UTS2, VAPB, VCP, VEGFA, VGF, VRK1, ZFYVE26, ZFYVE27, ZIC1, ZPR1
